Cell type: Vascular Smooth Muscle Cell/Pericyte (general), kidney
Species: Homo sapiens
Database: Human Reference Atlas ASCT+B tables
Located in: Kidney Blood Vessel
Organ: kidney
References: PMID:31249312, PMCID:PMC6597610; https://doi.org/10.1038/s41467-019-10861-2; https://doi.org/10.1172/jci.insight.133267; https://doi.org/10.1073/pnas.2005477117; https://doi.org/10.1038/s41586-020-2941-1

Gene markers (7):
NTRK3, MCAM, MYH11, ADCY3, CCDC102B, TAGLN, ACTA2
